Organism: Macaca mulatta
Source: Gene Ontology annotations
Aspect: molecular function
Evidence codes: IEA electronic annotation

Genes annotated directly (1):
- XDH: enables, IEA

GO term: hypoxanthine dehydrogenase activity
Catalysis of the reaction: hypoxanthine + NAD+ + H2O = xanthine + NADH + H+.
Identifier: GO:0070674
Parent terms: is a oxidoreductase activity, acting on CH or CH2 groups, NAD or NADP as acceptor
